Gene set: ALNL(WBbt:0003939)
Species: Caenorhabditis elegans
Database: WormEnrichr library Anatomic Associations WormBase 2018
Set type: genes associated with an anatomical structure

Genes (30):
- sng-1 (Synaptogyrin homolog 1)
- unc-32 (V-type proton ATPase 116 kDa subunit a 1)
- dop-1 (Dopamine receptor 1)
- lad-2 (Ig-like domain-containing protein;Neuroglian)
- syg-2 (Nephrin;Synaptogenesis protein syg-2)
- eat-20 (Abnormal pharyngeal pumping eat-20)
- unc-17 (Vesicular acetylcholine transporter unc-17)
- inx-7 (Innexin;Innexin-7)
- ast-1 (Transcription factor ast-1)
- mec-1 (BPTI/Kunitz inhibitor domain-containing protein;CRE-MEC-1 protein;Papilin)
- inx-3 (Innexin-3)
- pxf-1 (Rap guanine nucleotide exchange factor;Rap guanine nucleotide exchange factor 2)
- gpa-10 (Guanine nucleotide-binding protein alpha-10 subunit)
- poml-1 (PON (paraoxonase) and MEC-6 Like)
- unc-103 (Cyclic nucleotide-binding domain-containing protein;Potassium voltage-gated channel unc-103)
- lgc-55 (Ligand-Gated ion Channel)
- unc-36 (Voltage-dependent calcium channel unc-36)
- cho-1 (High-affinity choline transporter 1)
- C15C8.4 (Alpha-2-macroglobulin RAP C-terminal domain-containing protein)
- che-7 (Innexin)
- egl-2 (Potassium voltage-gated channel protein eag)
- egl-36 (Potassium voltage-gated channel protein egl-36)
- ser-2 (G-protein coupled receptors family 1 profile domain-containing protein;Tyramine receptor Ser-2)
- unc-73 (CRAL-TRIO domain-containing protein;DH domain-containing protein;Rho guanine nucleotide exchange factor 26;Triple functional domain protein)
- unc-53 (Adapter protein unc-53;Calponin-homology (CH) domain-containing protein)
- unc-47 (Vesicular GABA transporter)
- dgn-1 (Dystroglycan 1)
- tol-1 (TIR domain-containing protein)
- cam-1 (Tyrosine-protein kinase receptor cam-1)
- mpz-1 (PDZ domain-containing protein)
